small intestine smooth muscle contraction
Bos taurus, Gene Ontology annotations

A process in which force is generated within smooth muscle tissue, resulting in a change in muscle geometry in the intestine between the stomach and the large intestine.

Identifier: GO:1990770
Parent terms: is a smooth muscle contraction; part of intestine smooth muscle contraction
Aspect: biological process
Evidence codes: IEA electronic annotation

Genes annotated directly (1):
- SCN11A (sodium voltage-gated channel alpha subunit 11): involved in, IEA
